Organism: Homo sapiens
Source: Harmonizome dataset DisGeNET Gene-Disease Associations
Set type: disease
Association: gene-disease associations curated from genetic association studies
Measurement: genetic association by data aggregation from genome-wide association and other genetic association studies

Genes (209):
ABAT, ABCB1, ABCC2, ABCC8, ACAT1, ACHE, ADAMTS1, ADCYAP1, ADORA2A, ADRA1B, AGT, AIF1, ALAD, ALPL, ANKH, APAF1, APEX1, APOE, ARC, ATP7A, BAD, BAG3, BCHE, BDNF, BEX3,
BRD1, C7, CASP1, CAT, CCK, CCL5, CCNB1, CCND1, CDKL5, CHAT, CHRM1, CHRNA3, CHRNA4, CHRNA5, CHRNA7, CHRNB4, CIT, CLU, CNNM2, CNR1, CNTNAP2, CRH, CSTB, CYP11A1, DCX,
DKK1, DRD1, DRD2, DRD3, DUSP1, DUSP6, EGR1, ENDOG, ENO2, EPO, ERBB4, FAAH, FAS, FGF2, FGFR1, FOS, FOSL1, FOXG1, GABBR1, GABRA5, GAD2, GAMT, GAP43, GHRL, GJA1,
GJB6, GLUD1, GLUL, GNB3, GRIA1, GRIK1, GRIK5, GRM8, HCN1, HCN2, HDAC2, HRH3, HSPA5, HTR1A, HTR1B, IDH2, IFNB1, IFNG, IL1B, IL6, IL6R, IL6ST, IMPA1, INS, KCNA1,
KCNA2, KCNJ11, KCNQ2, KDM3B, LEP, LETM1, MAP1B, MAP3K5, MARCKS, MARCKSL1, MBD1, MBD2, MBD3, MECP2, MIB1, MPDZ, MSH2, MT-CYB, MT3, NCF2, NEURL1, NFE2L2, NGF, NGFR, NOS1,
NOS2, NPY, NPY1R, NPY5R, NQO1, NR3C1, NRG1, NRGN, NRP2, OPRK1, OPRM1, OXT, PAFAH1B1, PAM, PAWR, PCSK1, PDE4A, PDGFB, PDYN, PIGM, PLD1, PLD2, PLP1, PLPPR1, PNKP,
POLG, POMC, PRICKLE1, PRKCD, PTGS2, PTN, PTPRZ1, PVALB, RBFOX1, REG3A, REST, RRM1, RTN4, S100B, SCN2B, SH3GL2, SIGMAR1, SLC12A2, SLC12A5, SLC17A7, SLC1A1, SLC2A1, SLC30A1, SLC38A1, SLC38A2,
SLC38A3, SLC6A1, SLC6A11, SLC6A2, SLC8A1, SLC8A3, SMO, SOD2, SPP1, SREBF2, SST, SSTR2, SYN2, SYT1, SYT10, SYT4, TACR3, TBCD, TCF4, TNF, TNFRSF1A, TNFRSF1B, TRH, TSC1, TSC2,
VDAC1, VDAC2, VIP, VTN, WFS1, WNT2, XRCC1, YWHAB, YWHAZ

Gene list: Visual Seizure
Link: https://www.disgenet.org/browser/0/1/0/C0270824
